Organism: Homo sapiens
Source: Harmonizome dataset GO Biological Process Annotations 2023
Set type: biological process
Association: gene-biological process associations from curated gene annotations
Measurement: association by literature curation

Genes (82):
ALKBH4, ANK3, ANLN, APC, ARL3, AURKB, BBS4, BIN3, BIRC5, CDCA8, CECR2, CENPA, CEP55, CFL1, CHMP4A, CIT, CKAP2, CUL7, DCTN3, ECT2, EFHC1, ESPL1, EXOC2, EXOC3, EXOC4,
EXOC5, EXOC6, EXOC6B, EXOC7, EXOC8, INCENP, IST1, JTB, KIF20A, KIF23, KIF4A, KIF4B, MITD1, MYH10, NOX5, NUSAP1, PDCD6IP, PLK1, RAB35, RACGAP1, RASA1, RHOA, RHOB, RHOC, ROCK1,
ROCK2, ROPN1B, RTKN, SEPTIN1, SEPTIN10, SEPTIN11, SEPTIN12, SEPTIN14, SEPTIN2, SEPTIN3, SEPTIN4, SEPTIN5, SEPTIN6, SEPTIN7, SEPTIN8, SEPTIN9, SNX18, SNX33, SNX9, SON, SPAST, SPIRE1, SPIRE2, SPTBN1, STAMBP,
STMN1, TMEM250, TRIM36, TTC19, UNC119, USP8, VPS4A

Set: cytoskeleton-dependent cytokinesis
A cytokinesis that involves the function of a set of proteins that are part of the microfilament or microtubule cytoskeleton. (Gene Ontology, GO_0061640)
Link: http://amigo.geneontology.org/amigo/term/GO_0061640
